Organism: Schizosaccharomyces pombe
Source: Gene Ontology annotations
Aspect: biological process
Evidence codes: IGI genetic interaction

Genes annotated directly (1):
- nrl1 (NRDE-2 family protein): involved in, IGI with rrp6 PMID:24210919

GO term: siRNA-mediated facultative heterochromatin formation
The formation of facultative heterochromatin into a heterochromatin domain, enriched in histone H3 methylated on lysine 9 (H3K9me), by a process mediated by a small interfering RNA.
Identifier: GO:1902795
Synonyms: heterochromatin domain assembly; heterochromatin domain formation; HOOD assembly; HOOD formation; siRNA-dependent facultative heterochromatin assembly; siRNA-dependent facultative heterochromatin formation
Parent terms: is a facultative heterochromatin formation; is a siRNA-mediated heterochromatin formation
